# Loperamide

Organism: Homo sapiens
Source: Harmonizome dataset DrugBank Drug Targets
Set type: drug
Association: protein-drug associations by manual literature curation
Measurement: association by literature curation

A synthetic piperidine derivative, effective against diarrhoea resulting from gastroenteritis or inflammatory bowel disease. (Chemical Entities of Biological Interest Ontology, CHEBI_6532)

Genes (8):
CACNA1A, CALM1, CYP2B6, CYP2C8, OPRD1, OPRK1, OPRM1, POMC

Link: http://www.drugbank.ca/drugs/DB00836
